GRB2:SOS provides linkage to MAPK signaling for Integrins
Homo sapiens, miEAA, miRPathDB Reactome mature

microRNAs (9):
- hsa-miR-100-5p
- hsa-miR-1268a
- hsa-miR-1268b
- hsa-miR-135a-5p
- hsa-miR-27a-3p
- hsa-miR-29a-3p
- hsa-miR-29b-3p
- hsa-miR-378a-3p
- hsa-miR-760
